PMC9245788-Suppl TableS3-S5.docx-1-IBM PM DM 1 DMPK
Homo sapiens, Enrichr library Rummagene kinases

Study: PMC9245788
Set type: gene sets mined from supplementary tables of open-access papers
Resource: https://rummagene.com/

Genes (19):
NR3C2, CAMK2G, KALRN, PAIP2B, ATP2B2, NREP, AQP4, SAMD4A, CA14, AAMDC, MN1, CLASP2, TFRC, DIXDC1, BDH1, RHOBTB1, DCUN1D2, MBP, PLAAT1
